Organism: Homo sapiens
Source: Alliance of Genome Resources disease annotations
Evidence codes: IAGP association of genotype and phenotype

Associated genes (1):
- TRPV4 (transient receptor potential cation channel subfamily V member 4): implicated, IAGP

Disease: autosomal dominant distal hereditary motor neuronopathy 8
An autosomal dominant distal hereditary motor neuronopathy that is characterized by congenital, non-progressive, predominantly distal, lower limb muscle weakness and atrophy with variable severity that has material basis in heterozygous mutation in the TRPV4 gene on 12q24.11.
Identifier: DOID:0111215
Synonyms: autosomal dominant benign distal spinal muscular atrophy; autosomal dominant congenital benign spinal muscular atrophy; congenital benign spinal muscular atrophy with contractures; congenital nonprogressive distal spinal muscular atrophy; congenital nonprogressive spinal muscular atrophy; DHMN8
Parent terms: is a autosomal dominant distal hereditary motor neuronopathy
